hypoinsulinemic hypoglycemia with hemihypertrophy
Xenopus laevis, Alliance of Genome Resources disease annotations

An inherited metabolic disorder characterized by neonatal macrosomia, asymmetrical overgrowth, and recurrent, severe hypoinsulinemic hypoglycemia in infancy that has material basis in heterozygous activating mutation in the AKT2 gene on chromosome 19q13.2.

Identifier: DOID:0112263
Synonyms: HIHGHH; hypoinsulinemic hypoglycemia and body hemihypertrophy; HYPOINSULINEMIC HYPOGLYCEMIA AND HEMIHYPERTROPHY
Parent terms: is a autosomal dominant disease; is a Facial Hemihypertrophy; is a hypoglycemia
Evidence codes: IEA electronic annotation

Associated genes (2):
- akt2.S (v-akt murine thymoma viral oncogene homolog 2 S homeolog): implicated via orthology, IEA based on AKT2 (Hsa)
- akt2.L (v-akt murine thymoma viral oncogene homolog 2 L homeolog): implicated via orthology, IEA based on AKT2 (Hsa)
